Gene set: H3K4me1 fibroblast of lung hg19
Species: Homo sapiens
Database: Enrichr library ENCODE Histone Modifications 2015
Set type: genes marked by a histone modification in a cell type, from ChIP-seq
Resource: http://genome.ucsc.edu/ENCODE/downloads.html

Genes (2000):
NAGLU, CCDC9B, CFAP91, SELPLG, ZNF474, LINC00652, BAZ1A, TM4SF18, GLIS1, FLACC1, MIR30B, ACSM3, RFLNA, VESTAR, IFT56, SMC1B, SLC26A4, TBC1D30, GSTM3, ZNF688, PAN3-AS1, LYSMD2, ECM2, GSDMC, INTS9,
RPAP2, DHRS13, PAIP1, LINC02908, SLC1A3, DEPP1, NCOA4, F7, COL4A6, SHISA4, NUPR1, DIP2C-AS1, DKK2, LOC100505658, HOPX, MUSTN1, LINC03042, TRIM2, HVCN1, AGT, CHRNE, LOC100271702, DAW1, C2CD4A, CSGALNACT1,
GGPS1, RHBDL2, MMP10, ZMAT2, CSMD2, PTPN22, L3MBTL3, PIP4K2C, ADAM11, CATSPERT, PXMP4, SLFNL1, PRR19, SLC25A18, H4C13, ADH1B, KREMEN2, HOXB9, USP16, BCL2L10, SNORD123, LHX2, ODAD3, HK2, TMEM95,
RUNDC3B, SNORD4A, ME3, ZNF581, CUEDC1, SPATA25, MAP1LC3C, ZNF75A, CNPY3, CALCRL, NR1H4, LRRC2, RPS4Y1, TMEM35A, GGA1, BTBD19, HSD17B2, ATP6V0C, TNFRSF10A, TSSC4, SRGN, LOC100506474, NHLRC1, RLF, DLX4,
DEF6, SUSD4, BBC3, RAET1L, IFI30, DHX32, HTR1D, PDP2, NTN3, CCDC17, DNAI7, MND1, RBM41, PRORSD1P, MIR3193, PCLAF, COPB1, ADAMTS9-AS2, AFAP1, CBLN3, GNA14, TRPV2, SERINC4, FAM53C, ALPL,
PPT1, TMED3, RTN1, TMEM25, LOC100507584, MR1, APLN, PDIA3P1, LTC4S, EGOT, FUCA2, LOC100506462, MAPK13, WDR35, SNORD37, LOC286190, STEAP1B, DNALI1, USP51, PNMA8A, PRDX5, FAM219B, LRRC23, SP100, MIR99B,
BCL7B, TUBB3, ZNF263, ZFYVE27, MYOZ2, KSR1, ELMOD1, LYPD1, SH3RF2, GDF15, CATSPERZ, AMOTL1, LPIN1, HSDL1, DISC2, CFD, P2RX6, MIR99AHG, AGGF1, BCAT1, SNORA61, MAP10, NDFIP2, TMEM108, TMEM216,
CKB, NRAS, C3AR1, CFAP276, FAM234B, FOXO4, TM2D1, WDR74, SRRD, NIPAL1, LOC728724, MTPAP, WFIKKN1, FABP4, KCNN3, PART1, NOL3, LIFR, LLGL2, NIM1K, PDE1A, PAIP2B, MDK, MIR4653, MIR34B,
SRI, CTSK, LINC01011, ZBTB8B, IRAG1, MEPCE, TMEM86A, TRMT112, ALPK2, MIR3148, BHMT2, LOC644189, SLC12A4, SNORA71D, CARMIL3, OR6B1, HSPB2, CRTC2, KCTD16, POGLUT1, LAMTOR1, CATSPERE, LOC100507632, PKD1L1-AS1, CAPS2,
MIR548AD, REX1BD, OSBPL10, SYS1, FAIM, CFAP92, NUDCD2, GPR137, TWF2, ANKRD18DP, LOC441177, RBM43, PPIL2, PSCA, RIPPLY3, NOAZFP, OR2F2, RIOK3, INTS2, RBM5-AS1, LDHA, DCXR, MDP1, PPM1F, LOC285965,
CDAN1, ANXA9, RFC4, GORASP2, ADGRV1, SOX4, MGP, DIAPH2, ADGRE5, TTLL11, MAP7, PLA2G3, LACC1, GPX7, PDK2, MFAP2, TEKTIP1, LBX2, LOC91149, LY6S-AS1, MFSD8, DSE, ECE2, SLC6A4, C1R,
SKA1, CALHM5, CFAP300, ZNF324, GPATCH3, UNK, APOC1P1, TTC39C, TSLP, MIR1258, MBP, IFITM1, CST2, DDO, PHTF2, H4C6, PPFIBP1, GIPR, CFAP45, SPATA12, ELOVL3, HDDC3, CYP27A1, ACTC1, ARC,
NPHP1, LOC653653, CDCP2, ADGRF2P, EXD1, ITGA10, CBS, SNORD52, LINC01963, SEMA4B, BEX2, MIR193A, LOC100652759, RPAIN, TRIM9, PRRG2, MINDY1, DMPK, POMGNT2, CDC27, EPHA3, PARP10, SLC12A8, ZNF771, FGFBP3,
YWHAZ, TLL1, SLC12A9, SGMS2, PLEKHH3, MYADM, STBD1, FADD, DYNLRB2, FLAD1, ABCG1, MIR497, STOML2, KCNS1, ZP3, GPR39, AP1S1, TMEM238, PRELID2, RNF145, ZNF700, DMKN, PSEN2, MIR4668, TOM1,
ABCA2, PLAAT3, GRM8, MIR4426, FLJ36777, GSTM4, MIR1908, MIR4423, C10orf95, DRC1, LOC100289509, METTL21C, NME9, TRDMT1, ATXN2, ZSCAN16, PLCXD2, TACSTD2, DNAAF1, FAM124A, SCG5, LIPH, HAUS7, CRKL, SPATA41,
HAP1, FGF1, DTNA, S1PR5, MNAT1, CCDC39, SLC43A1, ZNF442, LOC388630, SLC27A3, SPNS1, SNORD80, HYPK, DNLZ, NUP58, DNAJC12, ATXN7L3, H2BC6, COL16A1, NLGN1, LOC100287314, CD8A, NPDC1, LRRC75B, SMIM12,
CPA2, LINC00574, PALM2AKAP2, TRMT1, SNORD79, LOC100132724, TTLL13, ZNF135, LOC201651, MIR16-2, MIR3922, SNORA37, TMEM14C, HSPB6, TMEM102, SLC16A14, SPTB, SARM1, CDH15, PODNL1, MST1, ISM2, BCKDK, RABIF, HPS4,
RSPH14, SNORA63, LOC284801, LOC113230, BLOC1S6, H2AZ2, HYI, SPEF1, SULF1, SLC22A17, NBL1, TKT, ANKRD46, LOC285456, SOAT1, CHEK1, CD320, YTHDF2, SPINT1, NLRP14, ZNF653, BEST1, LOC100188947, ANXA6, RILP,
PIP5KL1, PKD2L2, FER1L5, ISYNA1, EHD3, TNFSF10, BDNF, PPP2R5B, FANCI, PLEKHG4, PRKAG2, AKR7A3, F11R, RIGI, SNORA27, MIR663A, CC2D2A, MIR4256, TBC1D10A, TMEM51-AS1, LUC7L3, ME1, CDC50CP, PLS3, TLE6,
ERCC1, MMP14, PCBD1, SERF2-C15ORF63, DHX58, MPZL3, GCN1, RELB, FCRLA, GNMT, SERPING1, MIR185, SEMA3E, TAX1BP1, NPM2, ZNF215, PVR, PPM1N, MIR345, LINC00685, HEXIM1, NDUFB6, LINC00184, FAM13C, ZCWPW1,
MIR3978, ZNF546, CCDC106, OTULINL, BHLHE41, NDUFA11, SPPL2A, RBM15B, MIR3145, SNORD32A, TSPAN33, ATP5MC2, MIR4715, SLC33A2, PLA2G5, RRP7A, MIR15B, RNF220, POLE2, SSTR3, MTHFS, HIVEP3, LOC440925, PSG4, CSNK1D,
C19orf48P, NEK6, SV2A, BCLAF1, BIK, QRFP, C19orf44, NKAPP1, FCRLB, DCTN2, SLC38A7, MIR152, MRPS21, SOWAHB, EPSTI1, PRKD3, TAPBPL, ADH1C, SUMF2, SPC24, FAM107A, KHK, MAN2B1, PBX4, HDAC1,
PSMD8, ANAPC7, KIF3A, ZNF875, INPP5J, TSHZ1, RETREG1, NISCH, LINC03040, SYT12, PROB1, MMP28, SLC8A1, ONECUT1, DCTN1, SNORA41, NUBP1, LOC100131691, LOC100505576, PCDH19, RBM12B, SAPCD2, PCDH1, PIK3IP1, HCST,
SNORD33, ZNF366, TFCP2, NAA16, GMIP, GLMN, UBA7, ADAMTS8, EVI2A, LINC00111, LOC100129196, FRZB, MIA2, MRC2, SYNE1, PLTP, SARS1, APC, SCNN1G, DPT, SNORA6, DNAJC15, GSPT1, IL20RB, ASPN,
CCL13, COL8A2, SNORA56, ADGRD1, SGCD, LOC100506472, LZTS2, MAPRE3, RABGAP1, IRF9, TSHR, ANKRD31, ATL1, KNSTRN, LOC100506757, FAM131C, PNPLA7, CORIN, RUNX2, FCGRT, SNORA70, NUDT15, ZNF106, KDM5D, ARHGEF39,
MIR4687, HNRNPUL1, CCDC78, TAF2, MON1A, TNFSF13, SLC2A10, B3GALT4, MIR4646, GIT2, SPDYA, HCN3, FAM47E-STBD1, DYNLT5, SHC3, KDM8, EXOSC5, RAB11FIP1, USB1, BRF2, NREP, BGLAP, MMP2, GRIA4, LOC728084,
SLC22A4, TXNDC8, PTGES, MLF1, MIR1248, LRGUK, RAPGEF2, H4C5, LGI3, ZBTB18, LOC283403, AOC2, C1orf56, CERKL, SNX4, LOC100129845, ENPP2, LOC100288432, INSYN2B, NPY4R, CCR10, CCDC80, PPP6R2, LYPLA2, LHB,
MIR4309, SLC66A1LP, NRSN2, BICDL3P, STAP2, CPLANE2, COMMD9, LRRC34, CAVIN4, MTNR1A, CSF2, TAS1R1, CHST4, SNORA72, LOC400027, LINC00303, LOC100507127, ACTMAP, THBS3, ICAM2, NUP43, AGXT2, WDR77, TRABD2A, C1QTNF6,
MIR195, PTDSS2, WDR93, PYCR1, NDUFA1, DUS2, CDKL2, VPS39, NME2, MGC12916, PEX11A, EXOG, NAXE, LOC148709, ZNF319, ERG, STING1, EIF3F, SLEAR, RAB42, LOC100133286, PGRMC2, CKAP2, MIR148A, NDST3,
CCR1, ZSWIM2, MFGE8, TRAK1, MIR4768, PKP3, RNF38, LOC100129427, ANKRD29, ECH1, BLOC1S5-TXNDC5, GDPD4, MGARP, USE1, GPHN, GUSB, KCNS3, SERPINB9P1, ABHD14B, ZNF512, FGL2, CCDC175, QPRT, CLDND1, MIR2276,
NRN1L, CCDC170, HOXD1, OCIAD1, FOXJ3, NDFIP1, KCNH4, NECTIN3-AS1, GCFC2, ITPRIPL1, F2RL2, OAT, TRABD, MAP3K7CL, ZNF17, SLC7A7, SRGAP3, OXGR1, IKBKE, TMEM60, TXNDC15, MIR3178, ZNF341, ABCB6, TTF1,
ZNF468, LOC100130691, LCE2A, BICRAL, UQCC6, PLEKHB2, LOC286467, SNRPB2, LOC284837, RPL7, ANKRD53, TOB1, TUG1, STAT5A, LOC253573, INPP1, DHX9, ALKBH7, PHACTR4, RAET1K, SYNGR4, MIR17, HSD17B10, RAB29, RTL3,
GBP4, ZNF428, FSBP, LOC339894, ZNF205, SULT1C4, LOC730227, PEAK3, CHMP3, CDHR4, TINAGL1, EIF3H, LOC283553, ATP5PB, GADL1, VNN3P, THSD1, PLAAT4, TOMM34, MIR4482, LOC100506178, KCNJ5, DLX3, UFD1, GLRX2,
CSTPP1, SMPDL3A, GBP2, PHF20L1, ARFGEF3, HMGA1, PALLD, AGFG1, FBXO16, COQ10A, RGS16, LOC340037, ADIPOR1, PREX2, WDR73, SLC25A35, SNORD38A, SNRPB, MIR3191, PKIG, TMED1, CENPS-CORT, CBR1, DRC5, RCAN2,
PKHD1L1, MRTFB, PPAN-P2RY11, PLD6, GPD1L, LOC100128054, PKMYT1, COL4A4, BMP2K, SND1-IT1, SNORA52, ARL14, TMT1B, FLJ34208, SMPD3, ALKBH8, SLC2A6, SOCS2, LOC100506895, LIN7A, MDM4, APOBEC3H, SLC29A1, SNORA4, CARD16,
EREG, WHAMM, CHTOP, GAL3ST4, CCNP, PDRG1, FBL, SPP1, HSPB1, PIANP, RGS9, SUCLA2, ACADVL, C11orf52, MIR18A, COMMD7, RPS27, PSMB8, MIR4691, NPR3, CLIC2, C3orf62, PIERCE1, SPARCL1, VWA3A,
DGLUCY, LRRN4CL, ARL5A, NCAM1, ULBP1, TENM2, GPR75, TMOD4, HDHD3, CILP, LOC286189, NBPF10, LOC100131733, COL19A1, RPL23A, TRIQK, VWA3B, GGT1, GSTO2, GALNT3, MIR4257, PTPRU, BSCL2, MALL, GJB2,
ARVCF, BCO2, SYNPO2L, TTPA, VPS35L, LOC100289650, OSCP1, FAM186A, KRABD4, MIR648, SLC23A1, ITGA4, SNORD105, SCAND1, DCTN4, ZNF860, LRRC25, IFITM10, XYLT1, LOC100133445, MIR326, JCAD, LTBP3, MIR301A, MFNG,
LRAT, SLFN13, TIMM10, MLLT10P1, SLC35A3, SEC11C, VCAM1, LOC641518, MIR4799, FLRT2, SLC61A1, KRTAP4-7, PTP4A1, PBDC1, ZDHHC21, DRC4, STX6, PSG1, RBM6, MBIP, SLC38A4, CABLES1, SET, CCDC83, FAM219A,
INAFM1, TMPRSS11D, LAYN, CLEC14A, CLIC6, CSNK1E, LMO7, CCN5, IZUMO4, BSG, CD160, RBM12, POSTN, DNM1, LRRC73, LRRC56, PXDNL, VPS51, MCHR1, OAS1, CCDC122, PMPCB, ZIC2, PRKAG1, PHF8,
IQCK, CRIP3, SSTR1, SMPDL3B, CLSTN3, ADISSP, MTMR9LP, AMDHD1, FNDC4, SNORD34, PALM3, LINC01546, KIF18B, OLFML2A, LIMS2, EWSAT1, PLAUR, LOC100507240, DRC9, CPT1B, TSNAXIP1, MBD2, DERA, GEN1, CHMP4A,
BCL2A1, PDLIM2, MIR4536-1, HNMT, ARMCX3, PICK1, NKAPL, MIR4784, RSAD2, SLC25A43, RASGRP1, F2RL1, GNL2, SLC51B, RTEL1, SNORD38B, ISLR, LINC00092, RARRES1, OLR1, AP2B1, CAVIN2, ZBTB14, ROR1, GTF3C6,
LOC100505483, MIR4748, FRMD8, FAM174B, PA2G4P4, PGAP4, LOC647323, TMEM132A, CREB5, CHD1L, TMEM222, CROT, DNPH1, NOTCH1, STMND1, LOC339524, OLMALINC, DLD, NEIL3, ICOSLG, UBE2L6, NEK5, SYTL1, FAM221B, NHSL2,
NKX6-1, PPAN, LARP1, ACOT11, ANKRD35, PKIA, EXOC7, MKS1, TSPAN17, PTGDR2, ERAP2, NDUFA8, SLC2A12, TRIM5, PAQR6, WDR83, BMP3, DOP1B, TMEM272, EDC4, GLRB, TRIM67, FAAH, SRRM2, TP53I3,
CLDN4, RASGRP3, CORO7, CYBRD1, ACTBL2, KIAA0408, LOC402160, MAP7D3, CLGN, SNORA71E, FER, SIAE, ZBED8, HMMR, SNAPC3, VTRNA1-2, LINC02880, SLC2A11, TTC27, LOC386758, ZNF652, WDR18, RAD51C, LOC100216001, NEFL,
CFAP251, C1orf198, RAB3D, ETV7, CATSPERD, CNTLN, PLPPR5, RNF182, FGF14-IT1, CYSTM1, PF4, LOC285740, CDCA7L, DHRS11, MAP3K12, LOC338739, OLFML3, GSTO1, TRIM14, STARD13, LOC728640, TGFB2, MIR4258, MX2, MMP3,
AP3B2, GLB1L, CST6, PGRMC1, TIMP3, MIR26A1, TNPO2, ALDOC, MIR330, TLR5, CPNE1, H2BC5, UROD, SNX16, CCN3, SLC25A26, CFAP44, CLYBL, HSD17B14, PRPSAP2, ESYT3, ZNF396, LOC100507588, TMEM143, ZNF630,
DNAI1, KLHL20, APOL2, NPPC, ZC3H14, SNORA51, PSTK, RTL9, ARL9, CC2D1A, ACOT1, BFSP1, RPL21P44, SNAP23, CALHM4, CHD1, MED11, KCNJ6, RUSC1, SCAND3, CASTOR1, PLEK2, SPATA32, ZNF233, FGD4,
ZMYND12, KCNE1, HPDL, MORF4L1, KLHL40, KCNQ5, PAM16, MIR3143, DENND4B, ACBD4, RBM3, H2BC14, WNK4, IRF7, ZHX1, MIR23A, ZNF385D, LAMTOR2, LAGE3, C1orf115, MIR4295, SLC9B2, THBS2, CYB561, WASH2P,
SLC14A1, HAUS1, OAS2, LARP6, YTHDC1, RIPOR3, RIBC2, ZNF774, STK32A, HAUS6, UNC119B, MIR4678, ATP5MC3, NPL, IL21R, SPATA2L, ICAM4, PHAX, HES4, AKR1C3, SIPA1, G0S2, TLR1, MRPL53, COX6C,
HEXA-AS1, MIR3189, ATP6V0E2, ZKSCAN1, SNORA17B, APH1A, LOC100128071, MARCHF10, PLPPR4, TNFAIP2, HHIPL1, LOC100506688, NPR1, RPUSD3, MTNR1B, LOC100130197, AKAP12, BMP6, GDF5, TUSC1, TMEM145, SPRED3, DCP1B, MATCAP1, DPH1,
MIR4779, NSFL1C, DUSP26, ANKRD2, KCNN4, PON2, SH2D3C, SMG9, WDTC1, DUSP28, LHFPL1, PHKG1, SNORA9, TSSK3, ATP6V1B2, CLN5, CMTM3, KLHL41, ANKRD1, STOX2, CENPS, IGFBP3, DLL4, IFRD1, PBXIP1,
C15orf61, LOC100130581, SOD3, MFAP3, SRA1, LPAR2, LOC730755, UCP1, SNORD31, RASL11B, C20orf141, SBSN, AADAT, H2AC17, ZNF132, ZDHHC1, TAGLN2, LAMTOR5, ABCA15P, FAM184B, LRRC71, MBD1, MYORG, DRC2, DDX28,
C1S, COG5, SLC1A4, GNAL, CMAHP, GNLY, SNORD36C, LOC643650, SDHAF4, COLEC10, ZFAS1, PHLDB3, CYB561D1, PDZD9, SLC35D4, BRME1, LOC100505702, GPM6B, RHOBTB2, GALC, MIR4638, DLC1, IFRD2, FAM50B, ADORA3,
RND2, GLS2, MYO3B, HSPB8, ACAA2, SNORD45B, PPFIA2, TCF24, ZSCAN29, SEMA6D, LYNX1, SNORA7A, ANKRD45, LOC284648, RCBTB2, EFR3B, CDK10, MIR549A, FAM13A, PRUNE2, CCRL2, PLAC1, ALG3, SDHAF1, TBC1D19,
USP40, TP53, FBXL15, DNAJC5B, MRPL15, GASK1B, CFAP161, FCHO1, LOC284385, MORN5, NRIP2, P3H2, SAMD15, MFAP1, NOL12, TXK, PANK1, TTC29, PTPRQ, NDUFB10, A2M, ACP3, S100A2, RARS1, PTER,
CTSF, SNORD82, MIR3650, BDH2, TMEM184C, AGTRAP, B4GALNT1, NUDT17, ARG2, STK16, SGK1, MESTIT1, NFU1, SLC16A5, CD24, VMO1, AMOTL2, CNTF, KRT19, ATOH7, PLPP7, MAP7D2, TCF3, ITIH3, GADD45G,
CCNJ, WHRN, KRT34, LINC02872, COL14A1, VGLL4, AKR1A1, MIR27A, LRFN3, MIR4754, GLIPR1L1, CEMP1, SGTA, ZNF518A, LUM, TIPE1, ZCCHC12, DDX56, C1QTNF2, PTGR1, ZSCAN31, RHOT2, SLC68A1, HAPLN3, ABCA5,
QPCT, IL32, CRYBA2, FAM221A, HTR2A, RND1, PAGR1, SNORA74B, OTUB1, BCAM, ELF1, CAVIN3, SLC16A12, LOC100507066, UGT8, ZIK1, TMEM51, JAM2, GDPD3, YEATS4, CABYR, LOC678655, STAC2, KRTAP1-5, AK5,
TSSK6, TLL2, TCIM, MIR591, C10orf88, PTPRF, LINC00482, EGF, DCLRE1A, CYP24A1, ARHGEF37, SLC46A2, KCTD4, UBE2D2, COPS6, CCDC25, KLHL3, GRIA2, CCDC167, DNASE1L2, PLSCR3, FKBP1A-SDCBP2, ASB16, LRFN5, POU4F1,
PLEKHG5, CXCL8, AP1M1, TTTY16, SLC25A23, IL31RA, DHRS3, ALOX5AP, HINT1, LENEP, MPI, HPSE, LOC400548, ALKBH6, PCDH10, FRMD3, ABCG4, CYTL1, CYB5R2, RPS27L, RAE1, TNFRSF8, MORC2, MT1A, SNORD110,
LINC01816, MFN2, CIDEB, LMOD3, PDCD1LG2, MIR218-1, HCAR1, KLHL35, SLC45A2, MEOX2, CCDC186, HSPB2-C11orf52, EVI2B, SNORA84, B3GNT4, PLEKHN1, MAST4, ANKRD18B, BMI1, TTPAL, IL6, CFAP263, ZNF90, BAALC-AS2, SLC39A12,
IL12B, LINC00460, CXCL5, HSPB7, TIMM50, SOD1, ATP1A1-AS1, MIR583, PRKCG, SNORA69, H3C2, WWP2, LOC283481, IFI6, SMIM11, C5orf24, TNFRSF19, RFXAP, ACYP1, ESD, USP27X, ECT2L, ELAPOR1, C6orf89, NAXD,
AARSD1, WDR97, P2RY12, SNUPN, LYPD5, LTN1, ATP5F1A, UCHL3, PPL, MIR4522, ANO3, CA9, RNF138, IGF1, H1-1, ETV2, FERMT1, BLOC1S5, LINC02694, RPP25L, TSPYL1, NBPF1, ANKRD6, PRRG1, IL20,
PIR, OPRL1, GNRHR2, CAV3, UBALD1, NCR3LG1, LOC100499227, SLC16A11, LCAT, FAM89B, CADPS2, UMPS, TRAM1, COL4A3, UTY, ELK4, NEK9, ITPK1-AS1, ZNF112, FOXD2-AS1, DYNLT3, GOLT1A, IFITM3, FKBP11, CZIB,
SCUBE3, TCEAL8, ATP10A, CHRNB1, SNORD35A, HSD3B7, UBA1, MEPE, GJD3, FAXDC2, DOHH, FAM3C, PNPLA2, COL25A1, EAPP, PEX2, CDCA4, CPA6, FLJ35946, KRT8, WFIKKN2, AVPI1, MIR9-2, MMP19, CASP8,
MMP11, B4GALT3, MIR3651, ZMYM3, LOC100507577, RPL11, PLN, MIR4276, SAP30, FOXS1, ZNF628, OCA2, JPH2, CCNA1, CIMAP1C, FBXL22, CFAP73, ICAM5, FBXO17, MXI1, IKBKG, DOP1A, LMO1, ADORA1, NHERF2,
CMYA5, RASD2, TIGD2, SNRNP70, C10orf67, LOC284276, LOC646999, GPR75-ASB3, MIR3714, PRR14L, SNAPC5, TNFRSF10A-DT, CACYBP, STPG2, TRAF5, F10, NMU, NUAK1, MIR1204, LGALS3BP, SYNGR2, RGN, CCDC28B, LOC100652768, CDHR2,
NT5DC2, MEX3A, HBD, DPEP1, MSTN, DUSP29, TBKBP1, XKRX, ITM2B, LMBRD1, PDGFRL, SOX3, ZFP3, MIR596, ALDH2, GEMIN7, PADI2, MIR4674, MIR3939, BIRC3, MIR4529, MAB21L1, MICALL2, CALR3, CD200,
SEC14L5, GBGT1, IGF2BP3, CPE, ATP7B, DNAH7, APOE, LAMA2, MRPL22, TEK, PLAGL1, DNAJC22, DHDH, DLAT, BATF2, LOC100507401, SH3TC2, NEK3, PRLR, HPS1, POLR1B, ANGPTL5, PLCXD1, ARHGAP22, PARP15,
RHBDD1, SYCE2, INSM2, TPD52L1, GOSR1, ZC3H4, LOC100128682, MIR4727, SIL1, ARL6IP4, PERP, MIR19A, MT1DP, CRTC1, INAVA, CIMAP3, SNTB2, LOC100507055, RNF113A, EMP3, CASP12, CD248, TTC39B, SNORD35B, MTARC1,
SPR, ALG9, DGKZ, LOC729609, ZNF236, MIR30D, SCRN2, DDX3Y, TXLNA, PPP1R3G, CORO7-PAM16, NPY1R, LINC00324, LOC728723, RAB36, HPCAL4, WSB1, FGF14, ARTN, RAD51AP2, LINC00161, MAD1L1, BRWD1-AS1, BTBD8, ZNF20,
MALSU1, EIF1AY, LMNTD1, OXCT1, CRIP1, SNX15, RXYLT1, NFE2, C5orf63, KLHL27, SFRP4, OASL, KLHL13, SLC45A4, GMFB, C22orf39, CCDC61, PF4V1, MCU, C1orf54, RFFL, FAM114A2, PTK6, INHA, LOC100506930,
EVA1B, WDR17, TEAD2, INHBE, HDDC2, SLC3A2, MIR181A2HG, TMEM71, SYP, TLR4, SF3B4, ATP10D, GPC4, TMEM120A, TNFSF9, CTSH, SFTPB, IMMT, C8orf48, WDR87, H4C3, FRMD4B, XPNPEP1, RIN1, THRA,
LRRC24, MIR1288, SYT11, ABCA6, CCDC180, TRPM4, LINC00339, MTREX, OR5B2, SCARNA6, P2RX6P, SNORD30, HMBS, LOC401022, IDO1, IER5, CH25H, PRR29, SCP2, ULK3, STAR, CCDC71, PRDX1, KCNK15, LOC283404,
SFT2D3, SIDT1, ARAP3, EPB41L4A, IL6R, GSDME, TLR3, TPP1, CYP2S1, MELTF, LITAF, STARD3, HMBOX1, MIR130A, CETP, ANKRD24, ODF2, CDC25B, SSMEM1, TNK1, ACOX2, C1RL-AS1, MIR378D2, CA5B, DRP2,
WWTR1, TSPAN10, COMMD8, PRELP, DAPK2, JCHAIN, N4BP2L1, COG2, SNORD88C, WDR54, PHYHD1, MICU2, ZNFX1, DPY19L3, IVD, EXT2, GDE1, LENG9, TMEM144, RUNDC1, SNRPF, SNORD102, RPS5, NDST1, MAK,
SSR4P1, MESP2, NR3C1, SNORD114-31, SRPX, MUSK, ZNF296, SNORA81, IFI44L, MIR449C, TIGD7, TRNAU1AP, TTC16, RAB12, ATP11C, SNORA14A, HBBP1, RTEL1-TNFRSF6B, DHX29, CASP7, MIR34C, RNASEL, EHMT1, USP11, MIR1284,
CEP57, TLE2, CARD6, LOC728819, KPRP, LINC02875, KCTD19, KMO, FKBP1A, VIT, RO60, GLI3, LOC100125556, CTSL, TRIM66, CTSA, B3GNT9, ZNF75D, PRO0611, CCL7, FAM114A1, LOC730668, MIR4289, NKD1, MPND,
MACROH2A1, MKRN1, ITGB1BP2, SPART, USP2, SEC14L2, TBC1D23, BAZ2A, C4orf51, SNORD72, DERL1, NSG1, ASB2, GHDC, PARP6, ZC3H10, TBC1D15, EXOC3L1, SCARNA3, P4HA1, MIR1287, CRPPA, HAS3, SPAG4, ECM1
